Organism: Homo sapiens
Source: Harmonizome dataset GeneRIF Biological Term Annotations
Set type: biological term
Association: gene-biological term associations from literature-supported statements describing functions of genes
Measurement: association by literature curation

Genes (137):
ABCB1 ACKR3 ADAM17 ADAR AHR AKT1 ALDH1A1 ANGPT2 APOB AR ATF4 BAG1 BCL2 BIRC5 BIRC6 BMAL1 BRCA1 BTRC CAPN2 CASP3 CD4 CD63 CDK1 CDK5 CDKN1A
CHEK1 CHEK2 CITED2 CNTN1 COX5B CTNNB1 CXCL12 CXCL5 CXCL8 CXCR4 DAXX DDX3X DICER1 DISC1 DMPK ECI1 ENDOG ENOX2 ERBB2 ERBB3 ERCC1 ERCC2 EREG FOS GAS7
GCLM GLI1 GSTP1 HBEGF HES1 HIF1A HMGB1 HOXA9 HSD17B7 HSF1 HSPA4 HTT ID1 IDO1 IGF1R IGF2BP1 IL17A ITGA2B ITGB1 JUN KCNA3 KLF8 KRAS LDHA LGR4
MAPK14 MED19 MGAT1 MIR221 MIR636 MTOR MYH9 MYL9 NFE2L2 NOTCH1 NOTCH3 NRAS NUAK1 OSBPL10 PGD PIK3CB PIK3R1 PIM3 PLCE1 PNPT1 POLR1H PRKCB PRKDC PROX1 PTGS2
RBCK1 REST RHOA RHOC SELE SERPINF1 SLC1A5 SLC25A5 SMAD1 SMAD4 SMAD5 SMO SNCG SOCS1 SOD1 SP1 SP3 SPP1 SPRR2A STAT3 TAF4 TAL1 TBX1 TERT TFAP2C
TLR3 TM4SF5 TNFRSF10A TNFRSF10B TNFRSF10D TNIP1 TP53 VDAC1 VEGFA VEGFC XRCC1 YBX1

Gene set: shrna
